Organism: Xenopus tropicalis
Source: Alliance of Genome Resources disease annotations
Evidence codes: IEA electronic annotation

Associated genes (1):
- alb (albumin): marker via orthology, IEA based on ALB (Hsa)

Disease: root caries
Dental caries involving the tooth root, cementum, or cervical area of the tooth.
Identifier: DOID:14089
Synonyms: cementum caries; Cervical Caries; Cervical Cary; dental caries of root surface
Parent terms: is a dental caries
